Organism: Homo sapiens
Source: ChEA3 tissue library, lymphatic
Content: genes co-expressed with the factor in samples of this tissue

Co-expressed genes (300):
RP11-472B18.1, FABP5P11, MPRIPP1, FTH1P11, RP11-46A10.6, RP11-326E7.1, ZFYVE9P1, RP13-383K5.4, RP11-261C10.8, RP11-540D14.8, RP11-536C10.12, TBC1D3JP, UNC93B3, KRT8P31, TCEAL6, CTC-329H14.1, PDILT, RPL36AP48, RPL26P19, CTD-2561J22.3, CRIPTOP5, HK2P1, CBX3P1, CBX3P9, PUDPP2,
OR14K1, IGHV1OR15-3, DNAAF8, RP11-397G5.2, POLR2CP1, RPL13AP25, STMN1P1, MEMO1P1, RP11-117N2.2, THRAP3P1, FTH1P12, RP11-228M15.1, NAP1L1P2, AC068522.4, FTH1P10, VDAC1P4, RP11-618P17.4, TTC23L, ATP8B5P, TGIF2-RAB5IF, FADS6, RP11-100N21.1, NPM1P39, ACSBG2, BUD13P1,
CTBP2P8, RP11-548H18.2, RP4-635A23.4, RP11-329A14.1, FTH1P20, MS4A6E, PMP2, C20orf144, RP11-216N14.7, CSTL1, RP11-548K23.11, KCNG4, MYL10, FAM74A4, ADAM3A, TUBBP2, PIH1D2, LRFN1, PRRG2, MRO, HSP90AB3P, CCNP, WASF4P, U47924.6, EIF3FP3,
MAB21L1, SFT2D3, ZNF835, HNRNPA3P6, PSPN, IFI27L1, IGHV3-62, RP11-526A4.1, C17orf67, CPEB3, DISP1, ZDHHC8BP, TM2D1, CTD-2647E9.1, H2BC19P, CASP14, SLC9B1, IL6STP1, DUSP8P5, ELMOD1, AC108868.3, PSORS1C1, PPM1E, ADAMTS20, SSR4P1,
ASB16, RP5-877J2.1, SNURF, PKD2L1, CLVS1, CEP76, CTD-2026D20.3, TAF9BP1, NPW, PNPLA3, IGKV3-7, WDSUB1, BOLA1, NUDT17, IMMP2L, FPR2, PILRA, ROPN1L, RP11-849F2.10, TXNDC16, CRIPAK, RASAL1, EEF1A1P30, RALYL, CH17-260O16.1,
AD000671.6, GALK2, KCNS1, MEGF10, MORN3, CCDC162P, MED31, CAPS2, VPS37C, ANKUB1, MYRIP, ABRA, ACYP1, RAB4B-EGLN2, ADGRF3, ABHD17C, ZNF208, ZNF614, SLC27A1, FUT6, KCNK3, NPHP1, ZNF324B, SLC30A8, ZNF514,
ANKRD20A19P, PEX11G, DTWD2, SPP2, ICAM4, PTGES3P1, MORF4L1P1, SRR, XXBAC-BPG248L24.12, CNGA1, BORCS6, RP11-32B5.1, AC073052.1, RAB29, SHLD2P1, AC024592.12, POLN, C19orf44, PCDHB11, IGHV3-74, RP11-887P2.3, RRAGD, CYP51A1P2, NOTO, MLANA,
EIF4A1P5, C1orf216, C2orf69, TSPAN13, CES4A, CTC-487M23.8, TCAF1P1, NPY5R, RP4-539M6.19, RAPSN, GPR22, PTRH2, ARL8A, DIRAS1, ZNF20, DAPP1, NLRP6, ISM1, CRIPTOP6, DDI2, PABPC1P4, ABHD14A-ACY1, USP42, RPL7P21, GPER1,
MAP2K3, ZNF829, CNTN3, C2orf42, ZNF319, TRAPPC2, CDH19, TMLHE, RNF216P1, USP27X, FASTKD4, PABIR3, JHY, KCTD6, RP11-490H24.5, FTH1P3, RBM48, PROCA1, SRSF8, RCOR1, CYP2D7, ZFAND2B, CCDC178, RIPK3, NAAA,
SIRT6, DMC1, SYP, ZNF540, TMEM200B, LGMNP1, GNRHR2, ZNF786, ATP6V1E1, SOAT1, GABRA2, CCDC157, ETV2, UNC5C, FOXJ2, CD177P1, SNTG2, STX11, ADRB2, L3MBTL4, SLC25A53, MRPS12, CRYZL1, LOXL3, NR2C2,
C1orf74, DPM1, CH17-385C13.2, TMEM185A, INTS13, DNLZ, RBM43, ZBTB26, CLEC4A, DNM3, STIMATE, RP11-80H18.3, INTS15, AGTPBP1, ACTL10, IMPA2, MAP1S, MEPCE, BBS7, YWHAZP3, GCA, ZNF419, RIMS3, FRRS1, TBC1D12,
FBF1, BCL7B, FCGR2A, ST6GALNAC2, POLG2, RTL8B, ARHGAP12, CWC22, ZFAND4, RPS11P5, SPTY2D1, GPRASP3, ZNF14, CYP46A1, GINS3, MS4A6A, TOP3A, RNF6, ZNF770, PRND, RNF24, EVI5, YTHDC2, TEF, SLC25A45

Transcription factor: TBX19 (T-box transcription factor 19)
